Organism: Homo sapiens
Source: Harmonizome dataset HMDB Metabolites of Enzymes
Set type: metabolite
Association: protein-metabolite associations by manual literature curation
Measurement: association by literature curation

Genes (34):
APOA1, APOA4, APOA5, APOB, APOC3, APOE, CD36, CEL, CES1, CETP, CPT1A, CPT1B, CPT2, DGAT1, DGAT2, LIPA, LIPC, LIPE, LIPF, LIPG, LPL, MGLL, MOGAT1, MOGAT2, MOGAT3,
MTTP, P4HB, PLB1, PNLIP, PNLIPRP1, PNLIPRP2, PNPLA3, PNPLA4, SLC27A1

Gene set: TG(18:4(6Z,9Z,12Z,15Z)/20:1(11Z)/20:5(5Z,8Z,11Z,14Z,17Z))
Link: http://www.hmdb.ca/metabolites/HMDB55425
